Organism: Escherichia coli K-12 MG1655
Source: iModulonDB, dataset modulome
Method: independent component analysis of an RNA expression compendium
Expression variance explained: 0.24%

Member genes:
- ynaJ (b1332): DUF2534 domain-containing protein YnaJ [Function unknown]
- uspE (b1333): universal stress protein with a role cellular motility [Signal transduction mechanisms]
- fnr (b1334): DNA-binding transcriptional dual regulator FNR [Transcription]
- ogt (b1335): methylated-DNA--[protein]-cysteine S-methyltransferase [Replication, recombination and repair]
- abgT (b1336): p-aminobenzoyl glutamate:H(+) symporter [Coenzyme transport and metabolism]
- abgB (b1337): p-aminobenzoyl-glutamate hydrolase subunit B [Function unknown]
- abgA (b1338): p-aminobenzoyl-glutamate hydrolase subunit A [Amino acid transport and metabolism]
- abgR (b1339): putative LysR-type DNA-binding transcriptional regulator AbgR [Transcription]
- smrA (b1340): DNA endonuclease SmrA [Replication, recombination and repair]
- dgcM (b1341): diguanylate cyclase DgcM [Signal transduction mechanisms]
- zntB (b1342): Zn(2(+)):H(+) symporter [Inorganic ion transport and metabolism]
- dbpA (b1343): ATP-dependent RNA helicase DbpA [Nucleotide transport and metabolism]
- intR (b1345): Rac prophage; putative integrase [Replication, recombination and repair]
- racR (b1356): Rac prophage; DNA-binding transcriptional repressor RacR [Transcription]
- fliC (b1923): flagellar filament structural protein [Cell motility]
- grcA (b2579): stress-induced alternate pyruvate formate-lyase subunit [Function unknown]
- ynaL (b4743): protein YnaL

iModulon: minicoli KOs-3 iModulon
Function: Deletions from minicoli strain
Category: Genome Reduction
